Organism: Gallus gallus
Source: Gene Ontology annotations
Aspect: biological process
Evidence codes: IEA electronic annotation

Genes annotated directly (2):
- FZD1 (frizzled class receptor 1): involved in, IEA
- SLC4A11 (solute carrier family 4 member 11): involved in, IEA

Further genes annotated to more specific terms (4):
SOX5, SOX9, REST, SOX6

GO term: regulation of mesenchymal stem cell differentiation
Any process that modulates the frequency, rate or extent of mesenchymal stem cell differentiation.
Identifier: GO:2000739
Parent terms: is a regulation of stem cell differentiation
Regulates: regulates mesenchymal stem cell differentiation
Child terms with annotated genes: negative regulation of mesenchymal stem cell differentiation (1); positive regulation of mesenchymal stem cell differentiation (3); regulation of amniotic stem cell differentiation (1)
